Set: ALDH8A1
Species: Homo sapiens
Database: Harmonizome dataset Pathway Commons Protein-Protein Interactions
Description: aldehyde dehydrogenase 8 family, member A1. This protein belongs to the aldehyde dehydrogenases family of proteins. It plays a role in a pathway of 9-cis-retinoic acid biosynthesis in vivo. This enzyme converts 9-cis-retinal into the retinoid X receptor ligand 9-cis-retinoic acid, and has approximately 40-fold higher activity with 9-cis-retinal than with all-trans-retinal. Therefore, it is the first known aldehyde dehydrogenase to show a preference for 9-cis-retinal relative to all-trans-retinal. Three transcript variants encoding distinct protein isoforms have been identified for this gene. [provided by RefSeq, Jul 2010] (NCBI Entrez Gene Database, 64577)
Link: http://www.ncbi.nlm.nih.gov/gene/64577
Set type: interacting protein
Association: protein-protein associations from low-throughput or high-throughput protein-protein interaction data
Measurement: association by data aggregation

Genes (159):
DHX16, RPS14, RPL3, PKM, NDUFB4, LBR, ACTR1B, COPE, HNRNPH3, HK1, PYCR1, EIF3L, MYL1, EEF1G, ATP5F1A, SMAP1, PFKP, GTF2I, COQ8A, IGKC, IQGAP3, DPM3, RPL23A, ABCE1, TOR1AIP1,
CCT3, COX6C, H2AC19, MCM3, TUBA1A, MYL6, MSH2, UBE3C, RPS8, RPL14, DDX3X, RPS20, RPS7, MAGED2, RPL12, CALML5, RPS5, HELLS, PGM3, MYO1B, SF3B2, PYGB, RBM39, RPS2, FARSA,
PTCD3, ATP2A2, KIF2A, CDK2, DIS3, HNF4A, SLC25A11, PSMD2, HACD3, RO60, CYFIP2, DDB1, RPL23, NUP160, CKAP5, SLC25A5, SF3B3, RPS3A, VPS4A, MOGS, PHB1, EEF2, SLC25A1, LRRK2, RPL13,
SENP3, YME1L1, RPS3, TP53, KPNB1, TRAP1, POLD1, THOC1, RPS23, MTHFD2, RPS19, NTPCR, WASF2, HSPB1, MSH5, LRRC47, AP3B1, PSMC6, SLFN5, NCLN, CAMK2G, DNAJA1, LDHB, SSR4, MYO1D,
DIAPH1, CCT5, APP, H2BC3, WASF1, KHSRP, AFG3L2, RPS16, ACSL5, RPL24, ATP5PO, SLC25A4, PSMD5, SLC25A6, RPLP0, ACTG1, MMS19, RPS15A, RACK1, IGHA1, PRPF6, RPL19, RPS27, CNP, NAT1,
SLC25A22, NUCLEOLIN, AP2M1, NOMO2, EFTUD2, RPS4Y1, NUP107, HNRNPR, RPL10A, RPS11, YWHAE, SAMHD1, PTGS2, COPG2, RPL11, SPTLC1, NUP133, MYO1C, IPO5, WDR5, PCNA, LDHAL6A, SFXN1, ACLY, AIFM1,
LDHA, CYFIP1, AP1G2, PSMD6, TUFM, DDX5, ACTA1, TUBG1, LAS1L
